YBX1
Homo sapiens, Harmonizome dataset Pathway Commons Protein-Protein Interactions

Y box binding protein 1.  (NCBI Entrez Gene Database, 4904)

Link: http://www.ncbi.nlm.nih.gov/gene/4904
Set type: interacting protein
Association: protein-protein associations from low-throughput or high-throughput protein-protein interaction data
Measurement: association by data aggregation

Genes (2363):
MOGS CTCF HLF CUL3 SACM1L MYH9 CHUK CHP1 ATP5PB EIF3B RCN2 LSM3 ECPAS CBFB WDR36 MARK4 ACTA1 YTHDC2 ALDOC KRT17 AP3B2 FANCI SSR3 KRT19 ANGPT2
OGA SH3BGRL2 PXN RTRAF MLLT11 ARHGAP21 CEP350 FOXK1 PEBP1 NBN WDR62 PGD H2AC20 NXF1 ASNS IDH2 ENO1 SPRTN GDI2 TUBA4A PSMC5 EXOSC2 TOPAZ1 KEAP1 ATP6V1G2
TFAM TOP2B SNRNP25 CNOT9 LRRC59 PPP1R10 CMAS PCGF2 YWHAE OSBPL8 METTL17 KRT5 H2AC6 DST PSMD2 TP53BP1 CLTA ACTBL2 PRDX3 HSD17B4 RPL36AL HNRNPC RPS15 PTGES3 COPE
RBBP7 TLN1 CNOT11 NIP7 MRPL15 DNM1L SERPINH1 EIF3F FOSL1 LETM1 TAB3 BCKDHA DNAJC11 CHCHD2P9 DBT CALD1 MAX EXOC1 LYAR SPATA24 UBE2C ROCK1 KCNAB1 DCPH1 DCXR
RUNX1 FUBP3 ACTB RBM4B CBL DYNLL1 ARF5 NASP RNASE3 UBR5 CHCHD6 KRT7 MRPS12 SPRR2E HIP1 IPO4 MRPL49 EEF1A2 CLIC5 LONP1 PSMB5 TSR2 CTNND1 COPS5 RBM26
ZC3H11A RNF2 PCP4 SLC25A3 ACLY MARS1 FH MRPL16 NUMA1 NUAK1 RBM4 PTMA GNB2 RPL22 DDX42 RC3H1 TIMM10 HEXIM1 GIGYF1 MAPK13 MIDEAS EPB41L2 HYOU1 RBMX EIF2AK4
C19orf53 PCBP1 STAU1 SF3A2 SNRNP40 CAB39 SEPTIN9 DEK NCAPD3 HMGA2 SRRM2 BMS1 KRT2 ETFA TCEANC2 RPL12 FARS2 POLR2H ZYX XAB2 AP2A2 MAPK1 SAG RAN PDXK
RPL23 IL7R ACTN4 RPL23A RAB3C DDA1 AZI2 CHMP4B DNAJC9 SMC1A ADAMTSL4 PRKAA2 FERMT3 KRT82 DNM2 NME1 PCM1 PPP1R3A RBM7 RPLP2 MRPS2 RBM14 RAB3GAP2 EIF3D ZNF33B
GRPEL1 KIF2A CMSS1 RPS4X RANBP9 KRT10 PLOD3 PPP2R1B MYO1B EXOSC6 PIK3CB NCOR2 RNASEH1 MAP3K1 PRPF8 WWP2 ARSB NUP188 APOE MRPS9 STRBP HSPBP1 CACNA1C MRPL17 EIF4G3
EXOSC7 EZH2 DUS3L H2BC26 PGAM4 ADAR RANBP2 PDHB MYCBP CAPRIN1 PAFAH1B3 IGF2R PRPF4 CAMK2D HNRNPUL1 KRT31 KRTCAP2 FKBP8 ARHGAP1 HBZ KRT9 RPL36 TRIM11 PSMD1 ELOB
FKBP3 LRPPRC YBX3 YBX2 ATR QDPR NOMO3 HAT1 MZT2B ITGB1 PKLR MCCC1 ZC3H13 TWF2 EIF3A KHSRP CNOT6L H2BC3 CAVIN3 IST1 UGDH GFM1 SYCP2 GTF3C1 SGO2
RAVER1 CLIC1 PEG10 PELP1 SEC24C LTV1 PTBP1 CPSF7 CSDE1 CTSD HNRNPA1 LIN28B AURKB SHMT2 SNRPC DCAF1 TIMM13 PRSS1 TECR TP53 NUP214 SEC16A DNAJA2 TNK1 GIGYF2
SLTM POLR2B TFG MTREX PRKAB2 SLC37A4 RPL28 SMURF2 PABPC1 ALG1 TUBB4A PRPF38B NFAT5 CHEK1 HNRNPCL1 PYM1 ACIN1 RPL30 CAPZA2 PTBP3 RFC2 SLC27A2 GNB1L SLC25A1 LSM2
IRS4 BMI1 ALKBH7 GANAB RGS3 MRPS22 HNF4A GNB3 PHF5A STAT2 FAM186B TFAP2A MCF2L2 CAT PYCR1 EHHADH UCHL1 DDX21 ARID3A HNRNPF ARHGEF1 TUBA8 RBM39 ESRP2 DDB2
BAG4 NIPSNAP2 YWHAQ CCDC86 ACTR2 TIMM23 TK1 RPL35 PRH2 BZW1 RCC2 PHB2 CNGA3 LRP1B AMOT OLA1 CHLSN SKP1 TNPO1 PSMB4 ATP1B3 PES1 DHX30 VAMP3 MRPL48
SNRPB2 MRE11 SPRR2A SVOPL PSMD4 POLR2A TUBB1 RAMAC TUBA3C LAS1L PGRMC1 MCM4 G3BP2 RBM25 RFC3 WWTR1 SCRIB CLPP CNOT10 RANGAP1 UBE2L3 NEDD4 HIP1R RAC2 RPS19
ISG20L2 CAPZB ZNG1F CHD4 AP2B1 RBMS2 LDHA XRCC6 PI4KA TRA2A DHRS2 USP10 ERLIN1 ATP5F1C TMED7 PRKAR2A SATB1 RPL15 RIBC2 KRT78 GSTM1 SF3B2 SEC22B GALK1 BCLAF1
SCAP CDC40 TGM2 ALYREF MRPS17 G6PD SNRNP27 HSP90B1 PRKD1 ANP32A SDF4 LDHAL6A SLC3A2 PFKL TRUB2 AKAP1 EIF3H FBXO22 RAB1B GAR1 ZC3HAV1L TOMM70 MARK2 UBTF SCAMP3
OBSL1 RAE1 ASF1A POLB SPIN3 KRI1 DNAJB12 SRSF1 LCK RPAP2 ATAD3A PSMD3 NARS1 ARRB2 KIF20B CCDC9 FAF1 RNF149 HNRNPA0 H2BC12L RPL37A PEA15 HNRNPA3 TMEM205 LARP1
PDCD6 MECP2 EIF5AL1 AMOTL1 DHX16 EPB41L1 SETD2 RCBTB1 DNAJB1 HNRNPL FUBP1 MAPK14 SMARCC2 RPS3A UHRF1 PPIA RBM3 ALDOA P3H1 PCCA RBBP4 CDC73 PC ALDH1B1 PSMD11
H3C2 KBTBD6 SRSF12 MSH3 TCP1 TRMT2A RPL10L TRIM45 NUDT16L1 RBPJ KRT1 OXSR1 DYNC1LI1 MVP PPM1A BAG2 SARS1 RPL32 LARP7 GCN1 ESD GRB2 EIF5A PCGF1 RAPGEF2
TMEM109 VDAC1 FBXO33 VPS26A SLC25A13 KCTD12 NAT10 GM2A COPB2 LARP4B H3-3A APC2 USP9X DHRS7 ATP5MF DDX24 PGK1 RAB11FIP5 DARS1 ATP1A1 TGM3 CRCP CSTB HNRNPK EPB41L3
TSLIG3B SPTAN1 MSN TNIK MRPL3 SLX9 SLC6A4 MRPL37 CENPF SRSF5 AGK EIF3M SIPA1 GABARAPL2 LAMB2 EPB41L5 HIRIP3 STRAP THRAP3 COL8A1 EMG1 CYB5B DDX27 PLCB3 COA6
NUP88 KRT77 MRPL40 CKM CAMK2G RCN1 LYZ MAP2 UFL1 PRXL2A H2AC4 USP39 AKR7A2 KIDINS220 CHAMP1 TMOD3 P4HB KRT24 NOM1 NFX1 MRPS26 IGHG1 PNP EIF4A1 RPS2
KARS1 MAGT1 SLC25A5 PTCD1 SUPT5H USP11 ATP5F1D UBE2N RAB11A NELFB FLG2 TFRC KCNH2 COPA PCK2 CCT8 DNM1 EXOSC8 DIAPH3 H2AC19 STK10 RAB14 PSME3 ARF1 XRN2
PECR NOB1 PRDX6 UBE2NL DNAJC10 NUDC RPL18 PDCD5 PCMT1 NDUFS7 STXBP1 RPL7A ARNT HBA2 MYL12B STIP1 ZW10 NDUFAF4 TRIP12 DSG1 CS GP1BB PRKCB SLC1A5 AGRN
PYGL ANKHD1 RPL7 GEMIN4 PDPK1 SF3A3 YBEY NFYB ALB STAT1 ELP4 TUBA1C CSNK1A1 ACTR3 AP3D1 PAXIP1 HMGN5 POLR3E NUSAP1 MRPS18B SNRPE FIS1 MTPN WDR77 SF3B1
NDUFS1 POLR2C LSM4 HNRNPAB ARHGEF11 H2AC21 TSLIG2 CNBP DACT1 DDX5 MRPL13 TUBB2A MORF4L2 ECSIT IFIT3 LYPLA1 TTLL12 NDUFV2 CNOT2 MSH6 GOT1 H2AC1 UNC80 SFPQ RAB6A
PFDN2 ZMYM4 CEP135 SPAG9 MRTO4 NMT1 ATP5PO UBE2O NISCH EEF1D UTP18 OPA1 THBS1 CHCHD2 MATR3 MYO1C GLRX3 PRPH PYGB PGRMC2 KDM1A STAT3 GNAI2 APEX1 EIF4E
GDI1 TUBA1B PSMD13 PSMA5 FLII PURA GRWD1 KPNA2 RPS6 SUCLA2 NSMAF SLC25A4 RTCA LASP1 RANBP6 BRCA1 DPYSL2 TRIM21 POLR3F NOP9 RPL31 NEFM MOB1A ACTN1 CKB
H2AC12 UBD SNRPG VPS35 VDAC2 H1-6 BARD1 EEF1A1 PLCD3 ZC2HC1A ASF1B DNMT1 ARG1 MRPL1 HSD17B10 HMGB3 KPNB1 RAD21 PWP1 UTP14A TAGLN2 GFAP VCL ERLIN2 PARN
ACTG2 FN1 EXOSC4 MSR1 SIRT1 UBA5 IDS SMARCA5 HPRT1 AKT1 RFC4 ITGB4 POU2F1 PARP1 MARCKS BPNT1 PTRH2 CCAR1 PIP DLD EXOC4 SNAP23 SPRR2B CDC42 RBM28
DDX18 HABP4 ESF1 UBL5 USP7 UBE2M TUT4 UTP3 POLR1F ARL2 GART NOP53 AHSA1 TUBA4B ARF4 GABARAP COLGALT1 EZR TOE1 NCOA7 IDI1 CALCOCO2 PDE4D NUP153 SMARCA4
CAPNS1 MTDH LAMA5 RPSA UBR1 G3BP1 DDX1 SF3A1 VASP THOC2 DHX37 SRSF11 SPR POLR1E IARS1 PPP6C DKC1 TMED10 EIF4H CBR3 PSMB7 HMGA1 TUBB6 TBC1D2B GNAI1
VAT1 HSPH1 TTN ANK2 H2BC1 MRPL11 ACAA1 PSMD12 COX6C CDK7 TRMT6 SYN2 HSP90AB1 EBNA1BP2 PPL CUL1 PLOD1 EPS15L1 HK2 DDX56 ANXA2 TEFM JAM2 SF3B3 DNAJB11
JUP SAR1A HNF1A EIF3I MCM5 FAM151B HACD3 NOP2 HNRNPUL2 DIAPH1 SLC16A1 SPRR2G IPO5 RRP1 SUGP2 HSPA4L TJP1 PDCD10 CALM1 RPL34 KRT76 EIF2S1 CNP COPB1 GPI
RPS24 ARPC3 TCEAL1 PRPF40A MAG MYH1 PAICS UBR4 LARS1 ECH1 INPPL1 CNOT12 SACK1H BOLA2 MRPL20 PPA1 MRPS23 RC3H2 VAMP8 ZC3H4 IPO7 POLR1G PYCR2 ATIC AGO3
ACAD9 TMX1 RPL17 MPRIP CUL7 PPP2CA H2BC5 SOX15 ACAT1 ESR1 TRIM25 ST13 KRT85 SAFB SLC25A6 H2BC11 MPO ATG7 DDX55 RPS10 KRT14 INTS1 FMR1 NEK9 RPS19BP1
RPL13 TSR1 ABHD12 UTRN H2AC14 RPS6KA4 IGF2BP3 MSI2 WDR5 RPS6KA6 GUK1 CBX8 TBK1 HNRNPH1 APRT WWP1 SDAD1 ARID3B H2BC18 MCM7 TOMM22 CTSH KYNU PIK3R3 POLG2
PNN SRSF9 SLC25A18 TARS2 ANKRD2 FBL RCC1 RECQL CPLX1 AUP1 TPR SSR1 YTHDF2 RIF1 DHCR7 EXOSC3 C8orf33 RPA2 HSPB1 DGKG CBX3 CCNT1 HARS2 EIF2AK2 STMN1
SNW1 TARS1 RPS6KA1 OTUB1 HDAC6 NDUFA8 DTD1 ZNF326 GSN TKT STAT5B PABPC4 AGL HDLBP CSE1L PIK3CA SEC31A CTTN HLA-C MAP3K14 MRPL23 MYH10 DECR2 PHLDB2 MYL4
RRBP1 HNRNPH2 SUB1 PSMB2 EIF4A3 HSPA6 SIK3 NOP16 H4C6 USP34 CLNS1A RAD23A CAPN1 TOP1 RPS25 STON2 GSK3B KRT13 ESCO2 PSMC6 PNKD KRT33B CLTB IMP3 SERBP1
GMPPA GMPS LUC7L3 DNAJA1 GTF2B RPUSD2 KTN1 POLR1A NOP58 MACROD1 UTP23 WDR1 DAGLB ARF6 NAA10 CAMSAP3 DAB2 LARP4 SKIC8 SCAF1 RPL19 CDK5 IKBKE EEF1A1P5 PCP4L1
ERCC6L2 CIRBP CDH1 FERMT2 EIF2B2 UQCRC2 KRT81 A1CF ANKRD17 AMPD1 MRPL27 SRI RASAL3 POLDIP2 RAD17 H1-4 EIF2B4 ZCCHC3 TPI1 NEDD8 SND1 CHMP2A ATP5MG ARRB1 METTL16
GRB7 ACO2 NFKB1 STUB1 CUL5 PUM1 HNRNPM NOLC1 NOP10 SEC23B SH3BP4 TMED1 SSRP1 AKR1C1 EIF5B PIK3R1 RACK1 GTF2I ZC3HAV1 PRPF3 ACSM3 S100A7 CAMK1D HTATSF1 GTF3C4
H3-4 PAFAH1B2 CGGBP1 SKIC3 SPINDOC PRMT5 WEE1 PRDX1 SYNJ2BP RRS1 SYNE1 EXOSC9 YES1 C1QBP CDIPT U2SURP CPT2 KLB SPI1 RPL10 NUDT3 H1-5 PSMB6 TM9SF2 PRDX4
PCGF6 MYL6 SEC24A CRKL NACA COXFA4 PPP3R1 YAE1 PPIL1 PHKA2 GNB1 ACTL6A EIF3CL ATP9A CUL2 COPG1 MSH2 R3HCC1 PIGK PSMB3 DRG1 DLAT WDR26 CCDC59 CDK9
PPP1CC PUS1 CSNK2A1 C3 BZW2 EEA1 PDIA3 PTCD3 PIK3R2 GLUD1 MEPCE CCDC47 PTCH2 SPIN1 LRRC15 SLC25A11 MAP7 PSMD9 RPL4 PSMB1 DIS3L2 CRISPLD2 AQR H1-10 MACROH2A1
TICAM2 CDK13 IQCB1 LRP11 HNRNPA2B1 STBD1 SRPK2 MLF2 VCP PCBP2 HSPA4 NUDT21 ACTA2 GNL2 NDUFS3 GRB10 SYNCRIP KNL1 RPS4Y1 TNK2 EIF3C NBR1 NONO RPS23 XPA
ELF1 NUP155 CWC15 LYPLA2 TSN MELK FNTA SF3B4 SRM SYNGR1 S100A8 SRSF7 PDCD7 HBE1 TMPO RPL8 ZMPSTE24 PTS NUDT1 DNAH2 PDCD11 RAD50 PATL1 THOC6 GSTP1
CPM GPC6 FAR1 SLC2A1 RBM42 PRRC2C URI1 PGAM1 DECR1 FANCD2 POLR3C DR1 PIK3C2A APOB RSL1D1 LSM14A RPA1 SMU1 PSMG1 PSMG2 CAPZA1 RBMS1 TMEM214 AURKA EPB41
MACF1 STK33 KRT6A ZBP1 GTPBP4 MCM3 ALDH18A1 GPRC5A DHRS7B RPL13AP3 LANCL1 SCML2 SET CPT1A TIA1 TDP1 MCCC2 PRPF6 HSD17B12 NCBP2 GLA FLNC H1-0 SNRPA SRSF4
BAG6 POLR1B SRPK3 TFPI QARS ETV3 RBM19 MRPS7 TRA2B SNRPF EIF5 SRSF8 BCL2L2-PABPN1 UQCRC1 STK38 SV2A MAMDC2 VSIG8 YWHAB TRAP1 SMARCB1 DYNC1LI2 ATP6V1B2 CSNK2B EXOSC5
PGM2 HM13 TUBA1A GNAI3 PRP4K NFIL3 PPP2CB ASCC2 GID8 ETF1 XPOT ACTC1 PABPN1 EEF1E1 DDX3Y KIFC1 PIN1 TARDBP RPS15A CTSG ARHGAP29 YARS2 RPS14 DBN1 PARP2
AZGP1 WDR6 INPP4B SRPRB POLR3A MYO6 NOC2L SCYL2 RPS21 KHDRBS1 FYCO1 YWHAH TUBB ZNF787 CCT7 PLRG1 POU5F1 RING1 NAP1L1 CBS UBE2K FSCN1 CDKN2AIP HUWE1 SNRNP70
CPSF2 PGAM2 EIF2S2 NOC4L GLYR1 COX17 ABCF1 H3C15 LLGL2 LRP4 KANK2 H1-2 EIF3G DDX6 SSR4 PKM STK3 PPP1R12A SIK2 BCAS2 AARS1 BSG PPP4C KYAT3 TTBK2
SMN2 PPP3CB CBX6 MRPS14 GOLGA2 DPY30 ISY1 GARS1 MRPL24 HSPA5 POTEE DNAJC7 BROX RBM10 MRPL12 SART1 PIM1 CEPT1 ICAM1 DDX54 EFTUD2 FEN1 ITGA4 DYNC1I2 RBM8A
QPCTL CENPV TIMM44 RUVBL2 NDUFA2 RPL18A RPS5 SMAP2 IMMT CASC3 ITGAV GNB4 RPL26 ELOC NME4 HSPA9 CALR CCDC180 LOX PLK1 CDK4 NAPA TF TNPO2 SNRNP200
UBAP2L HSP90AA2P ATP5MK NIPSNAP1 ACACA UBE2V1 RPL26L1 STOML2 PGAM5 TUBB2B PCGF5 ITGA11 LMAN2 CTNNB1 HCFC2 LEO1 CMYA5 RPS4Y2 DHX9 NUCLEOLIN RPL11 SEPSECS RPS7 RPL14 TRAF6
GPC4 RANBP1 PPP1CB RPTN SRP9 RPS28 NOC3L MRPL43 RPL27 SNRPD1 SYK RPS27L AIMP1 CARM1 ERBIN IGSF8 RNH1 TMED2 SKA2 FLOT1 SNX3 LUC7L SLK CSNK1A1L EIF3E
SMARCC1 KIF26A KRT15 MTA2 CELF1 DHX15 MNDA CNTNAP2 SIN3A GEMIN5 CELF2 SLC25A22 SMARCAL1 PABPC3 FTSJ3 NOS2 ATP5PF CHTOP TAB1 ULK2 NUP93 TPM1 ESYT2 JAK1 PFKFB3
PGGT1B C18orf32 OXCT1 H2AJ FAU AGO2 TNPO3 PCBD1 CHCHD3 NTPCR H2AC13 PCBP3 MAP3K7 TTC1 GSK3A ARID1A AGO4 ANXA6 SMAD3 PRDX2 AZU1 PNPLA6 AIMP2 MEMO1 MYBBP1A
RPAP3 DCAF12L2 NPEPPS WBP2 NOP56 AAMP AHDC1 CEP290 ABCD3 AFDN STOM DDX47 LSM1 EGFR ABAT PRKAG1 HBG2 GTF3C2 AP2M1 ATXN2L SLC1A3 LSM14B DCD TUFM KPNA3
ANXA1 CCT2 CTSA EEF1B2 RAB11B M6PR CPSF6 SLC25A31 CALB1 ATP5F1B RTL9 LRBA SERPINB3 EXOSC1 NUP210 SLC25A12 ANKAR SLC4A5 DSC1 RPS13 FUS RPL5 EPN1 H2BC7 TCERG1
PRKAG2 GAPDH U2AF2 ATP5ME LYPLAL1 LMAN1 KIF2C TNS2 H1-1 KLF16 NOA1 DDAH1 BRIX1 BYSL GALE SKA1 LSM12 MPG PPM1G RBM34 KRT32 MAP1B PAK5 SAP18 PTPN11
CANX UBB COMT RPLP0 PPIH CD2AP KRT18 TCF12 TUBB4B POP1 MRPL19 IFIT1B RPL38 MAIP1 NOP14 MAP4 MAPK8 XPO1 H2BC21 ZNF638 CCDC85C RARS1 ATP5PD MRPL2 YWHAZ
SQOR AFG3L2 DDX17 TPM4 H2AZ2 MTHFD1 CAVIN1 TUBB8 YARS1 GTPBP10 ARFGEF2 VAPA GUCY2F CCT5 PLS3 NDUFA9 AARD MARK1 SRSF6 AAK1 HDAC1 CDK2 DLST BASP1 NUP205
TGM1 CLPX DAD1 PPT1 MBNL1 CHAF1A EP300 MBL2 MRPS28 TTC9C IQGAP3 ZNF33A IPO8 RPF2 KRT6B PDLIM7 SRSF10 ENY2 SRSF3 ARHGEF12 CYCS PPP2R2B ACOT8 RPN1 LIG3
UNC45A PFN1 PMVK SEPTIN2 SEC61A1 CCT6A NECAP2 DUT IVNS1ABP H1-3 PRPS2 CHTF18 HSPA1L ZC3H14 DHX36 LBR LIMA1 NHERF1 SPRR2D RBM22 SDHB FBXL13 MRPS27 CSTA EXOSC10
POLR3B CKAP4 HSPG2 HLA-B TIMM50 IFIT1 ADIPOR1 PITX2 KRT35 TRMT61A H2AC25 MAP3K11 TPM3 PAIP2 DYNC1H1 XRCC1 ILF3 DDX3X ATP2A2 PSMA7 RPL29 HSP90AA1 PSMA3 MKI67 POTEF
RPS29 CSTF3 H2BC15 FNIP1 SFXN1 DDR1 SEC23A ANP32B CUL4B KRT8 RALYL ACP1 IQGAP1 ERC1 FAM120A IMPDH2 ACOT13 CRYZ RPS3 MYH14 FOXK2 PDIA6 EIF4EBP3 DRAP1 POLG
WRN CPA1 RPL21 SUZ12 CAP1 RAB5C PRKCA TAF15 NAA15 CNDP2 FASN MRPL22 ARPC5L DHX8 SURF4 TRPV4 ARR3 IRF1 SHOC2 PTK2B DSG4 RAP1B QKI PHC2 RPL35A
CTPS1 CUL9 CNOT1 MDH2 MRPL41 CNOT7 PFKP YWHAG OGT GTF3C5 APBB1 TMEM33 MED14 MDH1 RUVBL1 HPSE H2AX EIF2S3 RFC5 USP9Y PRKRA TBC1D15 RNF130 UBA52 POLR1C
H2AC7 USP15 KRT6C TXN MICU2 TBL2 SERTAD4 MRPL53 BAX TMC1 PDAP1 ATG16L1 DNAAF4 HMGB2 PKN2 DGAT2L7P BCAP31 LPCAT2 LAMA3 EIF6 DDX28 BANF1 FGFBP1 GTF3C3 CORO1C
BLVRB ATP6V1E1 TUBB3 DDX39A APLP1 PNKP DPF2 POTEKP HEBP1 SRSF2 JUN SMURF1 POFUT2 GRSF1 ARHGAP17 GPATCH4 TEX10 RPL13A RAB10 PRKCI SUPT16H EDC4 ZFP36 MYC PHGDH
ELAVL1 ASCC3 SNRPD3 KRT75 MPP2 CKMT1A IFIT2 MET GOLGB1 CNOT3 DDX39B PCYOX1 NKRF XPO5 RPL36A NBPF8 EIF4G2 CCT4 FBXO6 MME HEATR1 MAGOHB PAN2 BPTF TMEM160
MOV10 CLIC2 IRAK1 DDOST LLPH ACACB ZNFX1 UCK2 CKAP5 GAK PPP2R2D RPS18 H2BC13 SQSTM1 SMC4 RPLP1 SART3 SRPK1 FLCN AHNAK PSMD6 SAR1B CCT3 EPS15 DBR1
TSLIG3A ATXN10 MMS19 SDCBP BMP2K SUMO2 CBR1 RAP2C ADNP SPTBN1 PSMA4 AGO1 MRPS5 RRP12 DOK7 S100A9 LSM7 VEGFA BRWD1 DNAJC13 PSPC1 CDSN RBBP6 RPS12 FAM162A
HDAC2 ILF2 HSDL2 HADHA NSUN4 DIMT1 PKP3 LDHB CYC1 ARHGEF6 RSU1 NME2 AFAP1 SDHA KHDRBS2 AP2S1 ELL3 DHX57 EP400 PSMC2 LGMN TOP2A NUFIP2 CLPB ESYT1
CWF19L1 NSUN2 PRKDC FER DOK1 AK2 SOX9 PRPF19 RAB7A GOLGA7 PRKCZ PLEC IREB2 DYNC2H1 SSB FLOT2 RPA3 HCFC1 IRGQ MARK3 CALU MCM6 LCP2 KRT80 STX4
ATP1A2 TOMM34 DDRGK1 CNN3 MPHOSPH10 RFC1 EIF4G1 ITGA5 LAMP1 POLDIP3 PSMA6 KRT73 PCGF3 SLIRP EIF4A2 DRC4 PTPN23 CDYL PHB1 CDCA4 CSN2 SMC2 MLEC TRIM56 SKA3
PRMT1 EEF1G TANK SF1 PKP1 LCP1 IGF2BP1 MRPS31 LGALS1 ATG3 ALDH7A1 DDB1 GYS1 PDIA4 TCOF1 CHCHD1 VPS45 RNMT APLF CNOT8 MRPS6 FIP1L1 RBM12 SNRPB BRI3BP
KRR1 CYB5R3 ARCN1 ALDH3A2 MRPS15 EWSR1 NAA38 NSDHL DGKE SON COX5A FLNA PACS1 HADHB CPNE1 RECQL4 ANKFY1 NAP1L4 CAD STXBP3 VAMP2 PFN2 CLTC RPS16 RPL27A
LGSN MDN1 ERI1 HDHD5 FYTTD1 FHL2 MAD2L1 GSTO1 DAP3 SMAD6 TIAL1 NEFH MRPL47 ZFP91 GZF1 TYMS CDK1 LGALS3BP POLR2E MYO18A FDFT1 HNRNPR SMTN HSPA7 UBA1
UPF1 EIF3K EPPK1 TNRC6A MGMT RTCB POLR3D SNRPA1 HSPE1 WDFY3 KRT16 NQO1 PSMA2 EPHX1 RPS17 VDAC3 RAB21 MGME1 ZNF510 ARPC4 LSM6 SSBP1 ABCE1 PSMA1 NKTR
PDLIM5 NDUFA5 ULK3 PSD4 SNU13 PSMC1 GNL3 PUM3 ZFR GEMIN2 NDUFA13 NQO2 MRPS35 AHCY LMNA ERH IDH1 NAPG AP2A1 PRKCD BUB3 FTO CPSF1 MYL12A MAPRE1
HNRNPA1L2 PCID2 RBM15 RPS9 SPTLC1 POLRMT VIM VPS28 SEPTIN7 NIF3L1 RPS8 CD4 FKBP1A HP1BP3 NABP2 RO60 RBMXL2 CAMKK2 PPM1B RPN2 DDX50 MCM2 RPL7L1 PDHA1 SDC3
NDUFS2 SPATS2L COPRS CDC5L PCCB RPL10A ARF3 PAFAH1B1 TRIM28 UBC EPRS1 SEC61B SLC5A3 RAB35 KRT3 PPP1CA ZRANB2 RAB1A H2BC17 CSTF2 MRM1 SERPINB12 TBKBP1 HEBP2 ACOX1
ILK TFB2M DNAJA4 CTNNA1 LTN1 SMCHD1 TRMT112 PRKACA MAZ PRKAA1 DDX20 HNRNPD MRPL38 HMGB1 RNPS1 APOBEC3C PPAN NKAP FOXP1 MAGOH IGF2BP2 MRPL44 NCBP1 ASPH SUPT4H1
ASAH1 PRKAB1 PPP2R1A RPL24 CLTCL1 PRPF31 TMED9 H2BC14 CORO1B AKAP8 HBG1 ATG4B ITSN2 FBXO2 PNO1 STK4 POLR3H NDUFAF3 CCDC124 RPUSD3 YTHDC1 ACTG1 ZNF717 HSPD1 REPIN1
CACYBP GSTK1 LMNB1 UBE3B MRPL9 FARP1 SRRM1 SNRPD2 ITCH DPM1 HNRNPU CAND1 EIF5A2 VARS1 PSMC4 DGKZ SLC25A10 AIFM1 SEC24B ZNF346 PPP2R5C PRKCSH ENO2 RPS26 HNRNPH3
LACTB HSPA1B RPL6 PCNT RPS11 SEC31B ERC2 RPS20 TSLIG3C ARL8A RPL3 MYOCD LLGL1 SREK1 DSP HRNR ARHGEF2 PKN1 CSNK2A2 PPID CWC22 KRT71 PUF60 COX4I1 EEF2
NHP2 NPM1 RAP2B TNRC6B RPS6KA3 PCNA KRT4 HSPA8 COASY SGPL1 RFT1 PA2G4 SDF2L1 CFL1 EIF4B RPS10P5 FXR1 VTA1 BSN PPIE PSMC3 SRP14 MRPS16 MIF VCAM1
ADD3 EIF3L SCO2 RPS27 LUZP2 ZCCHC8 MRPS34 LIN7A DHX29 CRNKL1 FCF1 MRPL18 PICALM CDK3 U2AF1 XRCC5 H2BC9 CNN2 DHCR24 PDCD6IP EMD RAC1 DAZAP1 FKBP4 ENO3
H2BC12 MPP1 RALY FLNB RBM27 LUC7L2 FARSB RPL37 THYN1 HNRNPDL THAP11 PSIP1 ATP5F1A
